Disease: Gait, Hemiplegic
Species: Homo sapiens
Database: DisGeNET, curated associations
UMLS: C0231696
Class: Finding

Associated genes (4):
- L1CAM (L1 cell adhesion molecule): score 0.30; CTD; 1 papers
- SOD1 (superoxide dismutase 1): score 0.30; CTD; 1 papers
- MSL3 (MSL complex subunit 3): score 0.30; CTD; 1 papers
- TTC19 (tetratricopeptide repeat domain 19): score 0.30; CTD; 1 papers
